Organism: Danio rerio
Source: Alliance of Genome Resources disease annotations
Evidence codes: IEA electronic annotation

Associated genes (1):
- ppib (peptidylprolyl isomerase B (cyclophilin B)): implicated via orthology, IEA based on PPIB (Hsa), Ppib (Mmu)

Disease: osteogenesis imperfecta type 9
An osteogenesis imperfecta that has material basis in mutation in the PPIB gene on chromosome 15q22.
Identifier: DOID:0110349
Synonyms: OI9; OI, Type IX; Osteogenesis Imperfecta, Sillence Type II-III, Without Abnormality of Type I Collagen; osteogenesis imperfecta type IX; PPIB-RELATED CONDITION
Parent terms: is a autosomal recessive disease; is a osteogenesis imperfecta
